Disease: hypogonadotropic hypogonadism 24 without anosmia
Species: Danio rerio
Database: Alliance of Genome Resources disease annotations
Description: A hypogonadotropic hypogonadism that has material basis in homozygous or compound heterozygous mutation in the FSHB gene on chromosome 11p14.
Identifier: DOID:0090088
Synonyms: HH24; hypogonadotropic hypogonadism 24 with or without anosmia; isolated follicle-stimulating hormone deficiency; isolated FSH deficiency
Parent terms: is a autosomal recessive disease; is a hypogonadotropic hypogonadism; is a oligospermia
Evidence codes: IEA electronic annotation

Associated genes (1):
- fshb (follicle stimulating hormone subunit beta): implicated via orthology, IEA based on FSHB (Hsa)
